gga-miR-3526
Gallus gallus, miRDB v6.0

Method: targets predicted by MirTarget, scored from 50 to 100; a score above 80 is most likely real

Predicted targets, score 80 to 90 (79):
PDE4D, MLK4, EPM2A, NUFIP2, GLRX3, CDC42, USP8, BNC2, SLC4A10, FAT3, TPP2, TRAM1L1, MAN2A1, TRIM67, LOC421690, IGF2BP2, HEBP2, POLR3G, RNF169, RAB3B, LNP1, GCC2, BEND4, ANAPC10, TMEM106B,
FOXJ1, OPN5, PTHLH, MED30, TRPM7, KLHL2, BTBD3, TMTC4, ATP23, SKIL, TSTD2, NUDT7, MAPK10, EPDR1, ARF4, CSMD3, PRICKLE2, MFSD8, DACH1, LRP11, RHEB, ZDHHC15, MACC1, CALN1, TSHZ2,
BROX, PIK3R1, LOC428525, CACNA1D, MTPN, ZNF827, LOC107051846, CPT2, MPZL2, RCAN1, KAT6A, ARHGAP42, LOC107054461, LOC107054460, MORF4L1, ST8SIA5, TRPC5, CCP110, DAAM2, PAX6, SEC24A, CERKL, LCT, ZW10, AFF3,
KDM1A, INSIG1, CLCN1, LOC107056693

Predicted targets, score 90 to 100 (25):
CDKAL1, SEC31B, PPP1R17, KCNJ6, SLC2A13, RERG, RB1CC1, ZIC4, XKR6, SWT1, LCOR, GSTCD, PAG1, ZCCHC8, TRMT6, KRIT1, GGPS1, TTC39B, PPM1B, CBP7C1, NCOA6, FAM120C, GEMIN2, HSPA5, CCSER1

Transcript models since retired from RefSeq, score 80 or more (94):
XM_001231916 XM_001233410 XM_004935234 XM_004937253 XM_004937311 XM_004939933 XM_004939934 XM_004943913 XM_004949031 XM_004949280 XM_004949281 XM_004949282 XM_004949283 XM_004949285 XM_004949286 XM_004949881 XM_004949883 XM_015273318 XM_015274672 XM_015275234 XM_015276569 XM_015277592 XM_015279842 XM_015279849 XM_015279853
XM_015279861 XM_015280443 XM_015280444 XM_015280445 XM_015280446 XM_015280448 XM_015280450 XM_015282854 XM_015283526 XM_015283527 XM_015283631 XM_015283693 XM_015284409 XM_015284800 XM_015285300 XM_015286136 XM_015286137 XM_015286139 XM_015286140 XM_015286142 XM_015286762 XM_015286763 XM_015286764 XM_015286765 XM_015286766
XM_015286767 XM_015286769 XM_015288456 XM_015288602 XM_015288706 XM_015289831 XM_015290577 XM_015291057 XM_015291223 XM_015292018 XM_015292021 XM_015292067 XM_015292975 XM_015292976 XM_015292977 XM_015292978 XM_015292979 XM_015292980 XM_015292981 XM_015292982 XM_015292983 XM_015292984 XM_015292985 XM_015292986 XM_015292988
XM_015292989 XM_015292990 XM_015292991 XM_015292992 XM_015292993 XM_015292994 XM_015292997 XM_015292999 XM_015293000 XM_015293002 XM_015293005 XM_015293500 XM_015293504 XM_015294538 XM_015297587 XM_015297810 XM_015297811 XM_015299238 XM_015301124
